Gene set: activin-activated receptor activity
Species: Homo sapiens
Database: Harmonizome dataset GO Molecular Function Annotations 2015
Description: Combining with activin and transmitting the signal from one side of the membrane to the other to initiate a change in cell activity. Activin is one of two gonadal glycoproteins related to transforming growth factor beta. (Gene Ontology, GO_0017002)
Link: http://amigo.geneontology.org/amigo/term/GO:0017002
Set type: molecular function

Genes (7):
ACVRL1 ACVR2B ACVR1 ACVR2A ACVR1C ACVR1B BMPR2
